Organism: Homo sapiens
Source: DrugCentral

Targets (4):
- SLC47A1 (solute carrier family 47 member 1): pIC50 5.92; transporter
- SLC47A2 (solute carrier family 47 member 2): inhibitor; pKi 5.1; transporter
- HTR2A (5-hydroxytryptamine receptor 2A): pKi 5.155; gpcr
- HRH2 (histamine receptor H2): antagonist; mechanism of action; pKd 6.14; gpcr

Compound: cimetidine
